intracellular transport (GO:0046907)
Drosophila melanogaster, FlyEnrichr library GO Biological Process GeneRIF

Set type: genes linked to the term through PubMed papers that mention both

Genes (12):
- spdo (sanpodo)
- Rab8 (Rab8)
- Sac1 (Sac1 phosphatase)
- N (Notch)
- spen (split ends)
- Piezo (piezo)
- Yif1 (Yip1-interacting factor 1)
- cno (canoe)
- rst (roughest)
- Rap1 (Rap1 GTPase)
- tgo (tango)
- strat (stratum)
